regulation of organelle assembly
Bos taurus, Gene Ontology annotations

Any process that modulates the frequency, rate or extent of organelle assembly.

Identifier: GO:1902115
Parent terms: is a regulation of organelle organization; is a regulation of cellular component biogenesis
Regulates: regulates organelle assembly
Child terms with annotated genes: regulation of cytoplasmic mRNA processing body assembly (6); regulation of centriole replication (19); regulation of cytoplasmic stress granule assembly (5); regulation of spindle assembly (17); regulation of kinetochore assembly (1); regulation of postsynaptic specialization assembly (10); regulation of cilium assembly (53); negative regulation of organelle assembly (31); positive regulation of organelle assembly (58); regulation of extracellular exosome assembly (5); regulation of autophagosome assembly (27)
Aspect: biological process
Evidence codes: IBA biological aspect of ancestor; IEA electronic annotation

Genes annotated directly (3):
- EZR (ezrin): involved in, IBA
- MSN (moesin): involved in, IBA; IEA
- RDX (radixin): involved in, IBA

Further genes annotated to more specific terms (138):
- AKT1 (AKT serine/threonine kinase 1)
- ALMS1 (ALMS1 centrosome and basal body associated protein)
- ARF4 (ADP ribosylation factor 4)
- ARHGAP35 (Rho GTPase activating protein 35)
- ARHGEF9 (Cdc42 guanine nucleotide exchange factor 9)
- ATG2A (autophagy related 2A)
- ATG3 (autophagy related 3)
- ATG5 (autophagy related 5)
- C26H10orf90 (chromosome 26 C10orf90 homolog)
- CAPRIN1 (cell cycle associated protein 1)
- CASKIN1 (CASK interacting protein 1)
- CAV3 (caveolin 3)
- CBLN1 (cerebellin 1 precursor)
- CCDC15 (coiled-coil domain containing 15)
- CCDC88A (coiled-coil domain containing 88A)
- CCP110 (centriolar coiled-coil protein 110)
- CCSAP (centriole, cilia and spindle associated protein)
- CDK10 (cyclin dependent kinase 10)
- CEP120 (centrosomal protein 120)
- CEP135 (centrosomal protein 135)
- CEP295 (centrosomal protein 295)
- CEP76 (centrosomal protein 76)
- CHEK2 (checkpoint kinase 2)
- CHMP1B (charged multivesicular body protein 1B)
- CHMP3 (charged multivesicular body protein 3)
- CHMP4A (charged multivesicular body protein 4A)
- CHMP4C (charged multivesicular body protein 4C)
- CHMP5 (charged multivesicular body protein 5)
- CHMP6 (charged multivesicular body protein 6)
- CNOT1 (CCR4-NOT transcription complex subunit 1)
- CNOT2 (CCR4-NOT transcription complex subunit 2)
- CNOT6L (CCR4-NOT transcription complex subunit 6 like)
- CNTROB (centrobin, centriole duplication and spindle assembly protein)
- CPAP (centrosome assembly and centriole elongation protein)
- CROCC (ciliary rootlet coiled-coil, rootletin)
- CUL3 (cullin 3)
- CYLD (CYLD lysine 63 deubiquitinase)
- DCDC2 (doublecortin domain containing 2)
- DRG1 (developmentally regulated GTP binding protein 1)
- DYNC1H1 (dynein cytoplasmic 1 heavy chain 1)
- DYNC2LI1 (dynein cytoplasmic 2 light intermediate chain 1)
- ELAPOR1 (endosome-lysosome associated apoptosis and autophagy regulator 1)
- EML3 (EMAP like 3)
- ENTR1 (endosome associated trafficking regulator 1)
- FEZ1 (fasciculation and elongation protein zeta 1)
- FEZ2 (fasciculation and elongation protein zeta 2)
- FUZ (fuzzy planar cell polarity protein)
- G3BP1 (G3BP stress granule assembly factor 1)
- GDI2 (GDP dissociation inhibitor 2)
- GRID2 (glutamate ionotropic receptor delta type subunit 2)
- GSK3B (glycogen synthase kinase 3 beta)
- HSPA1A (heat shock protein family A (Hsp70) member 1A)
- IFT140 (intraflagellar transport 140)
- IFT20 (intraflagellar transport 20)
- IFT88 (intraflagellar transport 88)
- IL1RAP (interleukin 1 receptor accessory protein)
- KAT2A (lysine acetyltransferase 2A)
- KAT2B (lysine acetyltransferase 2B)
- KCTD10 (potassium channel tetramerization domain containing 10)
- KCTD17 (potassium channel tetramerization domain containing 17)
- LIMA1 (LIM domain and actin binding 1)
- LIMK2 (LIM domain kinase 2)
- LOC786363 (tumor susceptibility gene 101 protein)
- LPAR1 (lysophosphatidic acid receptor 1)
- LRFN4 (leucine rich repeat and fibronectin type III domain containing 4)
- LRRC4B (leucine rich repeat containing 4B)
- LRRK2 (leucine rich repeat kinase 2)
- LRSAM1 (leucine rich repeat and sterile alpha motif containing 1)
- LUZP1 (leucine zipper protein 1)
- MAPK15 (mitogen-activated protein kinase 15)
- MARCHF7 (membrane associated ring-CH-type finger 7)
- MCIDAS (multiciliate differentiation and DNA synthesis associated cell cycle protein)
- MPHOSPH9 (M-phase phosphoprotein 9)
- MTM1 (myotubularin 1)
- MTMR3 (myotubularin related protein 3)
- MTOR (mechanistic target of rapamycin kinase)
- NBDY (negative regulator of P-body association)
- NPM1 (nucleophosmin 1)
- NUP62 (nucleoporin 62)
- ODAD3 (outer dynein arm docking complex subunit 3)
- ODF2 (outer dense fiber of sperm tails 2)
- ODF2L (outer dense fiber of sperm tails 2 like)
- PAN2 (poly(A) specific ribonuclease subunit PAN2)
- PAN3 (poly(A) specific ribonuclease subunit PAN3)
- PHF23 (PHD finger protein 23)
- PIKFYVE (phosphoinositide kinase, FYVE-type zinc finger containing)
- PIP4K2A (phosphatidylinositol-5-phosphate 4-kinase type 2 alpha)
- PIP4K2B (phosphatidylinositol-5-phosphate 4-kinase type 2 beta)
- PIP4K2C (phosphatidylinositol-5-phosphate 4-kinase type 2 gamma)
- PLK1 (polo like kinase 1)
- PLK4 (polo like kinase 4)
- POC1B (POC1 centriolar protein B)
- PPP1R35 (protein phosphatase 1 regulatory subunit 35)
- PRICKLE1 (prickle planar cell polarity protein 1)
- PTK2B (protein tyrosine kinase 2 beta)
- PTPRS (protein tyrosine phosphatase receptor type S)
- RAB11A (RAB11A, member RAS oncogene family)
- RAB11B (RAB11B, member RAS oncogene family)
- RAB3GAP1 (RAB3 GTPase activating protein catalytic subunit 1)
- RAB3GAP2 (RAB3 GTPase activating non-catalytic protein subunit 2)
- RABEP2 (rabaptin, RAB GTPase binding effector protein 2)
- RABL3 (RAB, member of RAS oncogene family like 3)
- RBM14 (RNA binding motif protein 14)
- RNF5 (ring finger protein 5)
- SASS6 (SAS-6 centriolar assembly protein)
- SAXO1 (stabilizer of axonemal microtubules 1)
- SAXO6 (stabilizer of axonemal microtubules 6)
- SDC1 (syndecan 1)
- SDC4 (syndecan 4)
- SDCBP (syndecan binding protein)
- SENP6 (SUMO specific peptidase 6)
- SEPTIN7 (septin 7)
- SEPTIN9 (septin 9)
- SMCR8 (SMCR8-C9orf72 complex subunit)
- SNX4 (sorting nexin 4)
- SNX7 (sorting nexin 7)
- SPAG5 (sperm associated antigen 5)
- SPICE1 (spindle and centriole associated protein 1)
- STAM (signal transducing adaptor molecule)
- STIL (STIL centriolar assembly protein)
- STYXL1 (serine/threonine/tyrosine interacting like 1)
- SYNE2 (spectrin repeat containing nuclear envelope protein 2)
- TAPT1 (transmembrane anterior posterior transformation 1)
- TBC1D14 (TBC1 domain family member 14)
- TESK1 (testis associated actin remodelling kinase 1)
- TMEM216 (transmembrane protein 216)
- TMEM39A (transmembrane protein 39A)
- TPR (translocated promoter region, nuclear basket protein)
- TRIM32 (tripartite motif containing 32)
- UBAP2L (ubiquitin associated protein 2 like)
- UBQLN2 (ubiquilin 2)
- USP10 (ubiquitin specific peptidase 10)
- VPS4B (vacuolar protein sorting 4 homolog B)
- WDR44 (WD repeat domain 44)
- WDR45 (WD repeat domain 45)
- WRAP73 (WD repeat containing, antisense to TP73)
- YAP1 (Yes1 associated transcriptional regulator)
- ZMYND10 (zinc finger MYND-type containing 10)
